microRNA set: regulation of mRNA stability
Species: Mus musculus
Database: miEAA, miRPathDB GO Biological process mature

microRNAs (8):
- mmu-miR-3092-3p
- mmu-miR-3080-3p
- mmu-miR-222-3p
- mmu-miR-1a-3p
- mmu-miR-532-5p
- mmu-miR-511-5p
- mmu-miR-206-3p
- mmu-miR-1946b
